# regulation of organ growth

Organism: Macaca mulatta
Source: Gene Ontology annotations
Aspect: biological process
Evidence codes: IBA biological aspect of ancestor

Any process that modulates the frequency, rate or extent of growth of an organ of an organism.

Genes annotated directly (2):
- LATS1 (large tumor suppressor kinase 1): involved in, IBA
- LATS2 (large tumor suppressor kinase 2): involved in, IBA

Further genes annotated to more specific terms (25):
- ACACB (acetyl-CoA carboxylase beta)
- BMP10 (bone morphogenetic protein 10)
- BMPR1A (bone morphogenetic protein receptor type 1A)
- DUSP6 (dual specificity phosphatase 6)
- EDN1 (endothelin 1)
- ERBB4 (erb-b2 receptor tyrosine kinase 4)
- GLI1 (GLI family zinc finger 1)
- IGF1 (insulin like growth factor 1)
- IGF2 (insulin like growth factor 2)
- NOG (noggin)
- NOTCH1 (notch receptor 1)
- PROX1 (prospero homeobox 1)
- RBP4 (retinol binding protein 4)
- RBPJ (recombination signal binding protein for immunoglobulin kappa J region)
- SLC6A4 (solute carrier family 6 member 4)
- SMO (smoothened, frizzled class receptor)
- TBX2 (T-box transcription factor 2)
- TBX20 (T-box transcription factor 20)
- TBX5 (T-box transcription factor 5)
- TGFBR1 (transforming growth factor beta receptor 1)
- WWC1 (WW and C2 domain containing 1)
- WWC2 (WW and C2 domain containing 2)
- WWC3 (WWC family member 3)
- YAP1 (Yes1 associated transcriptional regulator)
- ZFPM2 (zinc finger protein, FOG family member 2)

Identifier: GO:0046620
Parent terms: is a regulation of developmental growth; is a regulation of multicellular organismal process
Regulates: regulates organ growth
Child terms with annotated genes: negative regulation of organ growth (7); positive regulation of organ growth (16); regulation of heart growth (19)
